Organism: Arabidopsis thaliana
Source: Gene Ontology annotations
Aspect: biological process
Evidence codes: IBA biological aspect of ancestor; IEA electronic annotation

Genes annotated directly (3):
- AT1G52710 (Rubredoxin-like superfamily protein): involved in, IEA; IBA
- AT1G80230 (Rubredoxin-like superfamily protein): involved in, IEA; IBA
- AT3G15640 (Rubredoxin-like superfamily protein): involved in, IEA; IBA

Genes annotated directly: involved in, IBA (5):
- AT2G07687 (Cytochrome c oxidase, subunit III)
- AT4G37830 (cytochrome c oxidase-like protein)
- CYTC-1 (CYTOCHROME C-1)
- CYTC-2 (cytochrome c-2)
- COX3

GO term: mitochondrial electron transport, cytochrome c to oxygen
The transfer of electrons from cytochrome c to oxygen that occurs during oxidative phosphorylation, mediated by the multisubunit enzyme known as complex IV.
Identifier: GO:0006123
Parent terms: is a aerobic electron transport chain; part of mitochondrial ATP synthesis coupled electron transport
